ribitol beta-1,4-xylosyltransferase activity
Xenopus laevis, Gene Ontology annotations

Catalysis of the reaction: UDP-D-xylose + D-ribitol 5-phosphate-R = UDP + beta1,4-xylosyl-D-ribitol 5-phosphate-R.

Identifier: GO:0120053
Parent terms: is a UDP-xylosyltransferase activity
Aspect: molecular function
Evidence codes: IEA electronic annotation

Genes annotated directly (1):
- rxylt1.S (ribitol xylosyltransferase 1 S homeolog): enables, IEA
